cerebellar granule cell
Danio rerio, FishEnrichr library Phenotype GeneRIF Predicted zscore

Set type: genes predicted for the term from their co-expression with genes already linked to it

Genes (77):
- actn3a (actinin alpha 3a)
- ajuba (ajuba LIM protein)
- akt2 (AKT serine/threonine kinase 2)
- amotl2a (angiomotin like 2a)
- arf1 (ARF GTPase 1)
- aspm (assembly factor for spindle microtubules)
- boc (BOC cell adhesion associated, oncogene regulated)
- cav3 (caveolin 3)
- cemip2 (cell migration inducing hyaluronidase 2)
- chrnd (cholinergic receptor nicotinic delta subunit)
- col11a2 (collagen, type XI, alpha 2)
- col18a1a (collagen type XVIII alpha 1 chain a)
- col1a1a (collagen, type I, alpha 1a)
- col1a1b (collagen, type I, alpha 1b)
- col4a5 (collagen type IV alpha 5 chain)
- col4a6 (collagen, type IV, alpha 6)
- ctnna1 (catenin alpha 1)
- dcaf7 (ddb1 and cul4 associated factor 7)
- dld (deltaD)
- elavl1a (ELAV like RNA binding protein 1a)
- epha4a (eph receptor A4a)
- ephb4b (eph receptor B4b)
- esco2 (establishment of sister chromatid cohesion N-acetyltransferase 2)
- fbn3 (fibrillin 3)
- fgfr1a (fibroblast growth factor receptor 1a)
- fgfr2 (fibroblast growth factor receptor 2)
- fras1 (Fraser extracellular matrix complex subunit 1)
- frem1b (Fras1 related extracellular matrix 1b)
- frem3 (Fras1 related extracellular matrix 3)
- fzd7a (frizzled class receptor 7a)
- gatm (glycine amidinotransferase (L-arginine:glycine amidinotransferase))
- gfpt1 (glutamine--fructose-6-phosphate transaminase 1)
- gja2 (gap junction protein, alpha 2)
- gli2b (GLI family zinc finger 2b)
- gpc4 (glypican 4)
- gspt1l (G1 to S phase transition 1, like)
- hcfc1a (host cell factor C1a)
- hmcn2 (hemicentin 2)
- igf2bp1 (insulin like growth factor 2 mRNA binding protein 1)
- isl2a (ISL LIM homeobox 2a)
- itgav (integrin subunit alpha V)
- lama5 (laminin subunit alpha 5)
- lamb1a (laminin subunit beta 1a)
- lfng (LFNG O-fucosylpeptide 3-beta-N-acetylglucosaminyltransferase)
- meis1b (Meis homeobox 1 b)
- meis3 (myeloid ecotropic viral integration site 3)
- myh9a (myosin, heavy chain 9a, non-muscle)
- myhz2 (myosin, heavy polypeptide 2, fast muscle specific)
- mylpfa (myosin light chain, phosphorylatable, fast skeletal muscle a)
- ngs (notochord granular surface)
- notch3 (notch receptor 3)
- paics (phosphoribosylaminoimidazole carboxylase, phosphoribosylaminoimidazole succinocarboxamide synthetase)
- pard6gb (par-6 family cell polarity regulator gamma b)
- plod1a (procollagen-lysine, 2-oxoglutarate 5-dioxygenase 1a)
- plxnb2a.1 (plexin b2a, tandem duplicate 1)
- prtgb (protogenin homolog b (Gallus gallus))
- ptch2 (patched 2)
- pwp2h (PWP2 small subunit processome component)
- rab11a (RAB11a, member RAS oncogene family)
- rad21a (RAD21 cohesin complex component a)
- rbmx (RNA binding motif protein X-linked)
- sae1 (SUMO1 activating enzyme subunit 1)
- smarca4a (SWI/SNF related BAF chromatin remodeling complex subunit ATPase 4a)
- smo (smoothened, frizzled class receptor)
- smyhc1 (slow myosin heavy chain 1)
- sox11b (SRY-box transcription factor 11b)
- tfap2a (transcription factor AP-2 alpha)
- tnni2a.4 (troponin I type 2a (skeletal, fast), tandem duplicate 4)
- tnnt3a (troponin T type 3a (skeletal, fast))
- top2a (DNA topoisomerase II alpha)
- ttk (ttk protein kinase)
- vangl2 (VANGL planar cell polarity protein 2)
- vwa2 (von Willebrand factor A domain containing 2)
- wls (Wnt ligand secretion mediator)
- wnt5b (wingless-type MMTV integration site family, member 5b)
- yap1 (Yes1 associated transcriptional regulator)
- znf503 (zinc finger protein 503)
